# TEAD4 (TEA domain transcription factor 4)

Organism: Homo sapiens
Source: ChEA3 tissue library, endocrine glands
Content: genes co-expressed with the factor in samples of this tissue

Co-expressed genes (300):
MSANTD3, ARL8A, GGN, NECTIN2, HDGF, ADAT3, CSPG5, RAB35, SMG5, SERTAD4, RAVER1, AIDA, HOMER3, HCN2, H1-10, DAPK3, MARK4, PHLDA2, SPAG1, U2AF2, MICALL1, QRFP, DOHH, USP7, LAMP1,
BOP1, UBTD1, KRT80, PIAS3, VAMP7, RELB, MTFR2, BCAR1, VARS1, YTHDF1, SF3B4, MFSD12, JPT2, KREMEN2, NCS1, SF3A2, TICAM1, NOLC1, SACK1G, KHSRP, HK1, SCRIB, RAB5C, ZNF668, SZRD1,
ALYREF, FAM168B, MYO1C, RFK, AMOTL2, NELFB, TMEM54, POLR3G, AAGAB, PAK2, PSMD3, ZNF628, RP11-697E2.7, ZNF598, EMD, F12, SLCO1B3, MED1, HCFC1, SMPD2, SESN2, SH2D5, PABPC1, ZC3H3, WNT5B,
AP2B1, EIF3A, PTBP1, ARHGAP39, PEA15, UBQLN4, PIEZO1, S100A16, PLK2, ABCF1, DIAPH1, TMEM183A, UBALD2, SH3BP5L, SHB, RAB7A, ATXN1L, FOXD4, MCMBP, EIF3B, LPAR2, YKT6, DMRTA1, RRAS2, NUP188,
IPO9, TMEM185B, PKN3, DNMBP, IP6K1, HSPB8, TNFRSF12A, TAF4, LSM14B, SPSB1, HNRNPK, TOMM40L, CARM1, MPZL1, TAGLN2, RELL2, PSORS1C1, RP11-1166P10.1, HNRNPAB, ASAP1, TMEM121, FZD6, SHBG, CTDP1, ANKRD13B,
PPRC1, CCNYL1, PRR18, EPHA2, ATP6V1H, TRAF2, GPR176, GBF1, VOPP1, G6PD, C12orf75, CANT1, FBXO28, SLC25A44, TRIM28, FBXL19, TBL3, IRX2, ZBTB18, ZNF787, ADAM9, KIF1C, SNAI1, TMEFF1, EEF1A2,
IRAK1, FZD2, PRRC2A, RP11-603B24.2, SCARF2, NDST1, RP11-187C18.3, ANKRD33B, SLC7A1, GDI1, MAPRE1, NPTN, CNTROB, C8orf88, SNX25P1, PPM1G, CBX8, CDK16, ACTG1, OXTR, QSOX2, WASHC5, PXDC1, TFAM, CATSPERQ,
CTD-2135J3.4, GEMIN4, TAF5, VASP, CRIM1, RP11-686D22.7, MGAT5B, TEKTIP1, NRG1, UCK2, AL365181.1, POMZP3, ALOXE3, DND1P1, TCF3, MMGT1, SLC27A4, HRAS, ENO1, GBA1, S100A2, SCAF1, CEMIP2, KDM5C, MTMR1,
CAVIN1, TFDP1, TAF5L, ZNF142, SNX16, FLNA, ARHGAP23, ILDR2, NKX3-2, HKDC1, SLC3A2, UBN1, ZBTB2, RNF26, CHST14, AC125634.1, GOLPH3, SYMPK, KCMF1, GBX2, RIPK4, NRAS, RFLNB, CYP1A1, ABCA12,
SERBP1, ADAM11, RAB11FIP5, TAB2, FOXD4L1, COMMD5, IARS1, NSUN2, SMARCD1, CLPTM1, ASS1P12, SART3, YBX1, RNF185, CH507-236L23.2, CH507-338C24.2, USP43, TEAD2, SHOC2, ASIC1, TFAP2A, MAP1S, DNAAF5, FAF2, SLC35B2,
SH3BP4, PIP5K1A, FZD8, WAC, FLII, PRNP, POLD1, RAC3, SRRM5, SH3KBP1, MARVELD1, DLX2, CUL2, CAP2, DNLZ, WDR1, NCAPD2, CPNE7, PEPD, PRPS1, SLC39A1, REXO4, POLR2B, EPOP, RACGAP1,
ZYX, EIF2B5, EIF5A, HNRNPL, ZNF768, TIFA, MLLT1, NUAK1, CEP72, CIZ1, CAPN2, LATS2, TRPV4, PRPS1P2, TMEM184B, AC108463.2, ZFP41, CERS1, DAXX, PTDSS1, NCKAP1, BBS7, IRF2BP1, MCIDAS, TRNP1
